# PMC2739756__F4

Organism: Homo sapiens
Source: Harmonizome dataset PFOCR Pathway Figure Associations 2024
Set type: pathway
Association: protein-pathway associations extracted from figures in published literature
Measurement: association by literature curation

FXR-independent and bile acid-activated cell signaling pathways in regulation of CYP7A1 transcription (Pathway Figure Optical Character Recognition, )

Genes (8):
- VDR (vitamin D receptor)
- IL1B (interleukin 1 beta)
- TLR4 (toll like receptor 4)
- CYP7A1 (cytochrome P450 family 7 subfamily A member 1)
- HGF (hepatocyte growth factor)
- TGFB1 (transforming growth factor beta 1)
- DR1 (down-regulator of transcription 1)
- EGFR (epidermal growth factor receptor)

Study: PMC2739756
Link: https://pfocr.wikipathways.org/figures/PMC2739756__F4.html
